Set: epilepsy
Organism: Homo sapiens
Source: Enrichr library OMIM Disease
Set type: genes associated with a disease
Resource: http://www.omim.org/downloads

Genes (57):
- KCNQ2 (potassium voltage-gated channel subfamily Q member 2)
- SYN1 (synapsin I)
- SRPX2 (sushi repeat containing protein X-linked 2)
- KCNMA1 (potassium calcium-activated channel subfamily M alpha 1)
- CNTNAP2 (contactin associated protein 2)
- GABRG2 (gamma-aminobutyric acid type A receptor subunit gamma2)
- LGI1 (leucine rich glioma inactivated 1)
- SCN1A (sodium voltage-gated channel alpha subunit 1)
- CACNB4 (calcium voltage-gated channel auxiliary subunit beta 4)
- EIG4 (Epilepsy, idiopathic generalized, susceptibility to 4)
- EFHC1 (EF-hand domain containing 1)
- OPRM1 (opioid receptor mu 1)
- ARX (aristaless related homeobox)
- SLC25A22 (solute carrier family 25 member 22)
- CHRNA4 (cholinergic receptor nicotinic alpha 4 subunit)
- EIG2 (Epilepsy, idiopathic generalized, susceptibility to 2)
- EGI (epilepsy, generalized, idiopathic)
- JRK (Jrk helix-turn-helix protein)
- CLCN2 (chloride voltage-gated channel 2)
- ST3GAL5 (ST3 beta-galactoside alpha-2,3-sialyltransferase 5)
- ARHGEF9 (Cdc42 guanine nucleotide exchange factor 9)
- SCN1B (sodium voltage-gated channel beta subunit 1)
- KCTD7 (potassium channel tetramerization domain containing 7)
- EPPS (Epilepsy, partial, with pericentral spikes)
- CLN8 (CLN8 transmembrane ER and ERGIC protein)
- ECA1 (epilepsy, childhood absence 1)
- CHRNB2 (cholinergic receptor nicotinic beta 2 subunit)
- EIG5 (Epilepsy, idiopathic generalized, susceptibility to, 5)
- EPM2A (EPM2A glucan phosphatase, laforin)
- EIG3 (Epilepsy, idiopathic generalized, susceptibility to 3)
- CACNA1H (calcium voltage-gated channel subunit alpha1 H)
- GEFSP4 (Epilepsy, generalized, with febrile seizures plus, type 4)
- STRADA (STE20 related adaptor alpha)
- GABRB3 (gamma-aminobutyric acid type A receptor subunit beta3)
- KCNQ3 (potassium voltage-gated channel subfamily Q member 3)
- EJM3 (Epilepsy, juvenile myoclonic 3)
- EJM2 (epilepsy, juvenile myoclonic 2)
- ME2 (malic enzyme 2)
- TBC1D24 (TBC1 domain family member 24)
- ETL4 (epilepsy, occipitotemporal lobe, and migraine with aura)
- POLG (DNA polymerase gamma, catalytic subunit)
- ALDH7A1 (aldehyde dehydrogenase 7 family member A1)
- NHLRC1 (NHL repeat containing E3 ubiquitin protein ligase 1)
- ETL2 (epilepsy, familial temporal lobe)
- PCDH19 (protocadherin 19)
- SAMD12 (sterile alpha motif domain containing 12)
- CHRNA2 (cholinergic receptor nicotinic alpha 2 subunit)
- DEPDC5 (DEP domain containing 5, GATOR1 subcomplex subunit)
- ENFL2 (Epilepsy, nocturnal frontal lobe, type 2)
- GABRA1 (gamma-aminobutyric acid type A receptor subunit alpha1)
- GEFSP6 (Generalized epilepsy with febrile seizures plus, type 6)
- ATP6AP2 (ATPase H+ transporting accessory protein 2)
- EJM4 (Myoclonic epilepsy, juvenile, 4)
- STARD7 (StAR related lipid transfer domain containing 7)
- PRICKLE1 (prickle planar cell polarity protein 1)
- CSTB (cystatin B)
- FMTLE (Epilepsy, familial mesial temporal lobe)
